Gene set: PMC2759144__F4
Species: Homo sapiens
Database: Harmonizome dataset PFOCR Pathway Figure Associations 2023
Description: Model depicting the E2Fs-FA/BRCA axis in the control of cell fate (Pathway Figure Optical Character Recognition, )
Study: PMC2759144
Link: https://pfocr.wikipathways.org/figures/PMC2759144__F4.html
Set type: pathway

Genes (11):
FANCD2, FANCE, E2F1, FANCB, FANCL, FANCF, FANCM, BRCA1, FANCC, FANCA, FANCG
